Organism: Homo sapiens
Source: Harmonizome dataset DISEASES Text-mining Gene-Disease Association Evidence Scores
Set type: disease
Association: gene-disease associations from automated text-mining of biomedical literature
Measurement: association by text-mining

Genes (31):
MPO CST7 PRTN3 KNL1 GPR148 ECI1 AOC2 SLC18A3 IGLV2-14 LMNA MLLT1 HLA-DRB4 TRIM21 MAG ERAS CALB1 CARTPT IDH2 PMP22 CD27 IDH1 FBXL20 MS4A2 SERPINC1 CXCR3
TNFSF13B NF2 LCK CRP IL5 CD79A

Set: mononeuritis of upper limb and mononeuritis multiplex
